Organism: Homo sapiens
Source: Probes & Drugs

Targets (4):
- RET (ret proto-oncogene): biochemical pActivity 9.46
- KIF5B (kinesin family member 5B): cellular pActivity 8.3
- CCDC6 (coiled-coil domain containing 6): biochemical pActivity 9.4
- KDR (kinase insert domain receptor): biochemical pActivity 7.46

Compound: Pralsetinib
